Organism: Homo sapiens
Source: Enrichr library HuBMAP ASCTplusB augmented 2022
Set type: marker genes of a cell type
Resource: https://hubmapconsortium.github.io/ccf-asct-reporter/

Genes (110):
ACKR1, ACOX2, ADAMTS15, ARHGEF17, ATF7IP2, BMX, BST2, C1orf162, CACNA2D3, CAPN6, CAVIN2, CCL13, CCL2, CCL21, CD200R1, CD300C, CD33, CEACAM1, CEBPA, CMKLR1, COL3A1, CPA3, CTSG, CTSS, CXCL10,
CXCL11, CXCL9, CXCR1, CYP2S1, DHRS12, DMRT2, DPT, EGFL6, ERG, FAT4, FATE1, FCER1A, GATA2, GNG11, GPC4, HAVCR2, HDC, HERC5, HPGDS, HS3ST6, HTRA3, ICAM2, IFI44, IFI6, IFIT1,
IGFBPL1, IL12RB1, IL27RA, IL33R, ISLR, KIF26A, LAMB2, LHX6, LMO4, LPAR1, LRRC10B, LSP1, MEI1, MS4A4A, MXRA5, NGFR, NME5, OAS2, OLFML2B, PDGFC, PDGFRB, PLA2G4A, PLAU, PLIN2, PLSCR4,
PLVAP, POSTN, PPBP, PRIMA1, RAMP3, RASL12, RASSF10, REM1, RTL9, SACK1B, SCARA5, SEMA3G, SERPINB2, SERPING1, SFTPA2, SIGLEC12, SIX2, SMOC2, SOX17, SPARC, SPINT2, STAB1, TGFBI, THBD, TLR4,
TMEM51, TNFSF10, TPSAB1, TPSB2, UNC13B, USP18, VWA1, VWF, ZNF521, ZNF697

Set: Mast cell - Thoracic Thymus
